TGFBR2 (transforming growth factor beta receptor 2)
Homo sapiens, KEA3, The Kinase Library library

Content: substrates predicted from peptide-array kinase motifs

Predicted substrates (762):
ABCA1, ABCA3, ABCC4, ABCE1, ABHD15, ABLIM3, ABR, ABRAXAS1, ACBD5, ACIN1, ACTN3, ACVRL1, ADCY9, ADGRG6, AHNAK, AKAP1, AKAP13, AKNA, AKR1B10, AKR1B15, AMER1, ANAPC5, ANK2, ANKRD50, AP1G1,
AP2M1, AP3S1, APC, APLNR, AQP8, ARAF, ARFGAP3, ARFGEF1, ARFGEF2, ARFIP1, ARFIP2, ARHGDIA, ARHGEF11, ARHGEF16, ARL2BP, ATF7IP, ATM, ATP2B1, ATP2B4, ATP6V0A2, ATP6V1A, ATP7A, ATP8A1, AZI2, BACE2,
BAG3, BCL7B, BCL7C, BCL9, BCLAF1, BCR, BDKRB2, BDP1, BECN1, BEGAIN, BEND3, BIVM-ERCC5, BLM, BMS1, BPTF, BRAF, BRCA1, BRCA2, BRD1, BRD2, BRD3, BSN, BTBD7, BTBD9, BUB1B,
C1QBP, C2CD5, CA3, CABIN1, CACNA1C, CALD1, CAPZB, CASKIN2, CASP2, CASS4, CAST, CAVIN1, CAVIN2, CBARP, CBL, CCDC12, CCDC88A, CCP110, CCR5, CCT3, CCT6A, CD2AP, CD300A, CD5, CD7,
CDC20, CDC25C, CDC42BPA, CDCA2, CDK12, CDR2L, CEBPB, CELF1, CENPF, CENPK, CEP131, CEP152, CEP170, CEP170B, CEP350, CEP68, CERT1, CHD2, CHD3, CHD4, CHEK2, CHMP1A, CIT, CLASP2, CLCN7,
CLDN15, CLK2, CLMN, CLSPN, CMBL, CNOT12, CNOT3, CNPY4, CNTROB, COL1A1, COPG1, CPAP, CPLX2, CPS1, CRAMP1, CREBBP, CRK, CRKL, CSN1S1, CTNNB1, CTTN, CUX1, CWC15, CWF19L2, CYB5B,
CYTIP, DACT3, DAPK3, DAPP1, DARS1, DCAF1, DCAF5, DCAF6, DCBLD2, DCK, DEF6, DEPDC5, DIP2B, DLC1, DLGAP1, DMTN, DNAJA2, DNAJB12, DNAJC21, DNMBP, DOCK10, DOCK5, DOK3, DPYSL2, DRD1,
DSG2, DSN1, DTX3L, DVL2, DVL3, EDC4, EEA1, EEF2K, EEPD1, EFTUD2, EHBP1, EIF2AK1, EIF2S1, EIF3A, EIF3C, EIF3CL, EIF4B, EIF4EBP1, EIF5A, EIF5A2, ELAC2, EPB41, EPB41L2, EPB41L3, EPB41L4A,
EPRS1, EPS8, ERC1, ERCC5, ERCC6L, ERMAP, ESF1, ESYT1, ETS2, EZH2, EZR, FAM133B, FANCA, FANCB, FANCI, FASN, FFAR4, FGA, FKBP15, FKBP4, FKBP8, FLNA, FLNB, FLRT3, FMNL3,
FOXJ2, FOXP4, FRYL, FTSJ1, FTSJ3, FXR2, G3BP1, GEMIN4, GEMIN5, GFI1, GIT1, GMNN, GOLGB1, GORAB, GORASP1, GORASP2, GPATCH11, GPATCH8, GPRC5A, GPSM1, GRB2, GREM1, GSTP1, GTF2I, HADH,
HASPIN, HAUS6, HCN1, HCN2, HECW1, HERC1, HJURP, HLTF, HMGB2, HNRNPA0, HNRNPA1, HNRNPA1L2, HNRNPA2B1, HNRNPA3, HNRNPF, HOMER3, HOXC10, HOXC13, HPS5, HSH2D, HSP90AA1, HSPB1, HSPB7, HTATSF1, ICAM3,
ICE1, IFNGR1, IGF1R, IGF2BP1, IGF2BP2, IGF2BP3, IGHMBP2, ILF3, INCENP, INF2, INO80B, INTS12, IRS1, IRS4, ISCA2, ISCU, ISLR2, ITGB1BP1, ITGB4, ITPA, KAT6A, KAT7, KCNE5, KCNJ12, KCNMB4,
KCNQ1, KCTD3, KIAA1328, KIF14, KIF20A, KIF21A, KIF2B, KIF4A, KLHDC7B, KMT2A, KNL1, KSR1, LARP1, LARP4B, LEMD3, LEO1, LIMA1, LIMD1, LMBRD2, LMNA, LMNB2, LMO7, LPAR1, LPXN, LSG1,
LSP1, LTBP1, LTV1, LUZP1, MAD1L1, MADD, MAFF, MAGED2, MAGI1, MAGI3, MAP1A, MAP1B, MAP3K2, MAP3K20, MAP4, MAP7, MAP7D1, MARCHF7, MARVELD2, MAST2, MAT2B, MATR3, MBD4, MC4R, MCC,
MCF2L, MCM4, MCRS1, MDM2, MED1, MEN1, METTL16, MFF, MICAL3, MID1, MIGA2, MIS18A, MISP3, MKI67, MLLT1, MLLT3, MLPH, MPRIP, MRPS18B, MRTFB, MSANTD4, MSH6, MTA1, MTCL2, MTCL3,
MTDH, MVB12B, MYBPC1, MYH11, MYLK, MYO18A, MYO5B, MYO5C, MYOF, MYPN, NAA30, NAB1, NACA, NASP, NCAPG, NCAPH, NCAPH2, NCOA5, NDFIP2, NDRG3, NEB, NECTIN4, NEDD1, NEDD4L, NEK1,
NEK7, NEK8, NES, NEURL4, NFE2L2, NFKB1, NHSL1, NHSL2, NIN, NKTR, NOP56, NOP58, NOTCH1, NPAT, NPR3, NR1I2, NR4A3, NUDT5, NUDT9, NUMB, NUMBL, NUP205, NUP98, OCLN, OGG1,
OLR1, OSBPL1A, OSBPL8, OSBPL9, PABPC1, PABPC1L2A, PABPC1L2B, PABPC3, PABPC4, PACSIN2, PACSIN3, PAGE2, PALM2AKAP2, PALMD, PARD3B, PATJ, PBRM1, PCBP1, PCM1, PCNA, PCNT, PCNX1, PDE4DIP, PDIA3, PDXDC1,
PEG3, PEX1, PEX26, PFKFB2, PHACTR4, PHF3, PHKA1, PIEZO2, PIGR, PIK3R4, PIK3R6, PKP1, PKP4, PLEKHA5, PLEKHH1, PML, POP1, POR, PPHLN1, PPP1R13B, PPP1R13L, PPP1R18, PPP1R2, PPP1R35, PPP1R37,
PPP4R2, PPP4R3A, PPP6R3, PRC1, PRDM16, PRICKLE1, PRKAB1, PRKAB2, PRKAR1B, PRKD1, PRKD2, PRKD3, PRKDC, PRP4K, PRR12, PRRC2A, PRRC2B, PRRC2C, PRRT4, PSIP1, PTK2, PTPN13, PTPN14, PTPRF, PTPRJ,
PUS7, PYGM, PYM1, QKI, RAB1A, RAB5B, RAB6A, RAB6B, RACGAP1, RACK1, RAD18, RAF1, RAI14, RALGAPB, RANBP10, RANBP2, RASAL3, RASIP1, RAVER1, RB1CC1, RBBP5, RBBP8, RBM15, RBM4, RBMX,
RBMXL1, RCCD1, RCN2, RCOR1, RECQL, RELCH, RET, RETREG3, RFFL, RHBDF2, RHO, RIF1, RIN1, RMP64, RNASEH2A, RNF10, RNF113A, RNF214, RPA2, RPL12, RPL4, RPRD2, RPS3A, RPS6, RPS6KC1,
RPS9, RRP1B, RSF1, RSRC1, RSRC2, RUBCN, SAFB, SAFB2, SAP18, SART1, SATB2, SCARF1, SCD5, SCG3, SCML2, SCN1A, SDCBP, SEC61A1, SEC62, SEMA4C, SEMA4D, SEMA4F, SEMA4G, SEPTIN9, SERBP1,
SETD2, SFPQ, SFSWAP, SH3PXD2A, SIPA1L3, SLAIN2, SLC10A2, SLC12A6, SLC12A7, SLC16A1, SLC16A3, SLC26A2, SLC30A1, SLC30A6, SLC35A5, SLC39A10, SLC4A1, SLC5A3, SLC6A15, SLK, SLTM, SLU7, SMARCAD1, SMARCC2, SMARCD3,
SMC1A, SMTN, SMURF2, SNIP1, SNN, SNRK, SNUPN, SNX17, SNX18, SON, SOS2, SP100, SPAG5, SPAG9, SPATA2L, SPATA31H1, SPECC1, SPECC1L, SPEN, SPN, SPTAN1, SPTBN1, SQSTM1, SRC, SRGAP2,
SRRM1, SRRM2, SRSF3, SRSF4, SSH2, SSH3, SSRP1, STAB2, STAG2, STARD10, STEAP1, STIL, STIM1, STK26, STK33, STK4, STRBP, STX6, STX7, STXBP5L, SUB1, SUDS3, SUN2, SV2A, SVIL,
SYNGAP1, SYNPO2, SYNRG, SZT2, TACC2, TACSTD2, TAF15, TASOR2, TBC1D1, TCF20, TCOF1, TCP1, TCP11L1, TDRD1, TEPSIN, TET2, TFG, TGFB1I1, TGFBR1, TGM2, THRAP3, TICRR, TIMELESS, TJP1, TJP2,
TJP3, TLE3, TLE4, TLK2, TMEM115, TMEM169, TMEM201, TMF1, TMPO, TNRC6C, TOP2B, TOR4A, TP53BP1, TPRN, TRAF7, TRAFD1, TRAT1, TRIM24, TRIM25, TRIM28, TRIM29, TRIP10, TRMT10A, TRPM7, TRPM8,
TRPV4, TSC1, TSC2, TTK, TTN, TUFM, TUT4, TXNDC17, TXNL1, TYMP, UBA6, UBAP2L, UBE2O, UBE4B, UBN1, UBR4, UBTF, UGDH, UPF1, URI1, USP1, USP16, USP24, USP34, UTP14A,
UTP3, VANGL1, VANGL2, VCL, VCP, VHL, VIPR1, VLDLR, VPS13B, VPS35L, WASHC4, WBP4, WDHD1, WDR17, WIZ, WWTR1, XRN1, YES1, YIPF5, ZBTB1, ZBTB44, ZC3H11A, ZC3HAV1, ZDBF2, ZIM2,
ZNF106, ZNF185, ZNF280D, ZNF318, ZNF407, ZNF622, ZNF646, ZNF655, ZNF687, ZRANB2, ZRSR2, ZSCAN25
